Pathway: vitamin B6 metabolic pathway
Species: Rattus norvegicus
Database: Rat Genome Database Pathway Ontology annotations
Description: Those metabolic reactions involving vitamin B6 - a water-soluble vitamin that exists in several forms. Vitamin B6 is required for many enzymatic reactions as the active pyridoxal 5'-phosphate (PLP) form. A number of organisms can carry out de novo synthesis of vitamin B6; humans derive it from diet.
Identifier: PW:0000138
Parent terms: is a metabolic pathway of cofactors, vitamins, nutrients
Evidence codes: IEA electronic annotation; ISO sequence orthology

Genes annotated directly (1):
- Alpl (alkaline phosphatase, biomineralization associated): ISO from SMPDB

Genes annotated directly: IEA from KEGG (4):
Aox2, Pdxkl1, Phospho2, Psat1

Genes annotated directly: IEA from KEGG; ISO from SMPDB (4):
- Pnpo (pyridoxamine 5'-phosphate oxidase)
- Pdxp (pyridoxal phosphatase)
- Aox1 (aldehyde oxidase 1)
- Pdxk (pyridoxal kinase)
